Phenotype: normal protein localization to septum
Species: Schizosaccharomyces pombe
Database: PomBase single-locus phenotype annotations
Description: A cell phenotype observed in the vegetative growth phase of the life cycle in which the localization of a protein to the cell septum is normal (i.e. indistinguishable from wild type).
Identifier: FYPO:0003414
Synonyms: normal protein localisation to septum; normal protein localization to cell septum; normal protein localization to division septum; normal protein localization to septum during vegetative growth
Parent terms: is a normal protein localization during vegetative growth

Genes whose perturbation gives this phenotype (10):
- mac1 (protein Mac1): mac1(1-180) (partial_amino_acid_deletion, Not assayed or wild type, microscopy) PMID:12206652
- bgs1 (primary septum and spore wall linear 1,3-beta-glucan synthase catalytic subunit Bgs1): bgs1-191 (amino_acid_mutation, Not assayed or wild type, Western blot assay) PMID:42786154
- btn1 (battenin CLN3 family protein): btn1delta (deletion, microscopy) PMID:18346214
- duc1 (protein duc1): duc1delta (deletion, microscopy) PMID:39239853
- pxl1 (paxillin-like protein Pxl1): pxl1delta (deletion, microscopy) PMID:18256290
- bgs4 (cell wall and secondary septum 1,6 branched 1,3-beta-glucan synthase catalytic subunit Bgs4): cwg1-1 (unknown, Not assayed or wild type, Western blot assay) PMID:42786154
- pom1 (DYRK family cell polarity protein kinase Pom1): pom1delta (deletion, microscopy) PMID:12206652
- lsb1 (SH3 domain-containing protein): lsb1delta (deletion, microscopy) PMID:26542710
- pob1 (Boi family protein): pob1-664 (unknown, Not assayed or wild type, microscopy) PMID:12206652
- nda3 (beta-1 tubulin): nda3-KM311 (amino_acid_mutation, Not assayed or wild type, microscopy) PMID:12007420
